# Coronary Artery Disease, Autosomal Dominant 1

Organism: Rattus norvegicus
Source: Rat Genome Database disease ontology annotations
Evidence codes: ISO sequence orthology

Genes annotated directly (1):
- Mef2a (myocyte enhancer factor 2a): ISO from CTD; ISO from OMIM; ISO from ClinVar PMID:15496429

Identifier: DOID:9007440
Synonyms: ADCAD1; CORONARY ARTERY DISEASE/MYOCARDIAL INFARCTION; Coronary Artery Disease With Myocardial Infarction; MEF2A-RELATED DISORDER
Parent terms: is a coronary artery disease; is a myocardial infarction
